Organism: Schizosaccharomyces pombe
Source: PomBase single-locus phenotype annotations

Genes whose perturbation gives this phenotype (6):
- cdc42 (Rho family GTPase Cdc42): cdc42-mCherry-SW (fusion_or_chimera, Not assayed or wild type, microscopy) PMID:41855172
- dni1 (tetraspan protein, claudin Dni1): dni1delta (deletion, microscopy) PMID:19627505
- cdc3 (profilin): cdc3-124 (amino_acid_mutation, Not assayed or wild type, Other) PMID:9606213; cdc3-124 (amino_acid_mutation, Not assayed or wild type, microscopy) PMID:9490631
- cdc8 (tropomyosin): cdc8-F41 (amino_acid_mutation, Not assayed or wild type, microscopy) PMID:11952834
- gpd1 (glycerol-3-phosphate dehydrogenase Gpd1): gpd1delta (deletion, microscopy) PMID:34382996
- fus1 (formin Fus1): fus1deltaFH2 (partial_amino_acid_deletion, Not assayed or wild type, Other) PMID:9606213; fus1deltaFH1 (partial_amino_acid_deletion, Not assayed or wild type, Other) PMID:9606213

Phenotype: normal protein localization to shmoo tip
A cell phenotype in which the localization of a protein to the tip of a shmoo, or mating projection, is normal (i.e. indistinguishable from wild type).
Identifier: FYPO:0003626
Synonyms: normal protein localisation to shmoo tip; normal protein localization to mating projection tip; normal protein localization to shmoo projection
Parent terms: is a normal protein localization
